r1 basal plate
Mus musculus, Enrichr library Allen Brain Atlas

Set type: genes expressed above or below the brain average in a brain structure
Resource: http://www.brain-map.org/

Up-regulated or higher (301):
Dcc, Adamts2, ADH1C, Adipor2, Agr3, Ahnak, Aldh1a1, Amigo3, Ampd3, Amtn, Ankk1, Ankrd24, Ankrd34b, Anln, Anxa4, Apoh, Armcx6, Asb1, Asb14, Atm, Atp8b1, Awat2, B3gat3, Barhl1, Batf,
Bbs4, Bcam, Bche, Bet1, Brdt, C11ORF86, C1qb, C2ORF49, Cacybp, Calcr, Calr3, Camp, Capza1, Carmil3, Casp9, Ccdc158, Ccdc51, Ccl28, Cd83, Cdc42ep5, Cdc6, Cdca7, Cdh8, Cds2, Cgref1,
Chrm5, Chrna5, Chrnb3, Clcn5, Cldn22, Clec12b, Clec5a, Clrn3, Cnr2, Col11a1, Comtd1, Corin, Crb1, Crebzf, Crip3, Crispld2, Cryba1, CSHL1, Cstb, Daam2, Dbh, Dbx1, Ddc, Dennd1b, Dnlz,
Dock11, Dtd1, Egflam, Elovl1, Eml2, Emx2, En1, Entpd1, Esyt1, Exd1, Exosc4, Eya3, Fa2h, Fam184a, Fam47c, Fam8a1, Fan1, Fbp2, Fen1, Fgd5, Fgfr1, Fignl1, Fkbp11, Fndc8, Foxa1,
Fyttd1, Gabrq, Galm, Gatm, Gch1, Gjb1, Gjd3, Glra1, Gls, Gnat2, Gpc5, Gpr37, Gpx3, Grb10, Gsdme, Gucy2c, Hcrtr1, Heatr5a, Hectd3, Htr1a, Idh1, Ift70b, Igsf10, Igsf5, Il20ra,
Il27ra, Insig1, Insl6, Irx2, Irx4, Isl2, Itpkc, Kank4, Kcnj1, Kcnq4, Kdm2b, Kif16b, Klhl1, Krt4, Lctl, Leo1, Lims1, Lpar1, Lrrc3b, Lrrc69, Lrrtm2, Lsm5, Lyzl4, Mab21l1, Maoa,
Maob, Marchf8, Mfng, Mkrn2, MMP23B, Mnx1, Mobp, Mpo, Mrap2, Mrgpre, Pip, Mthfd1l, Mto1, Mtrr, Mvd, Myom3, Ndor1, Nenf, Nhlh2, Nkain4, Nme5, Noc3l, Nox3, Nox4, Npas1,
Nsdhl, Ntn1, Ntrk1, Nup42, Nupr1, Nyx, Oat, Odf4, Or1l8, Or4q3, Osgin2, Otp, Ovgp1, P2rx5, Pafah1b3, Panx1, Paqr5, Pax3, Pax7, Pbx3, Pcdhb16, Pde6b, Pdilt, Pgghg, Pgm3,
Pign, Plch1, Plcxd3, Plek2, Plin3, Plod1, Pms1, Ppef1, Ppil3, Prdm9, Prkn, Prr5, Prr5l, Ptger2, Tns1, Rac3, Rassf1, Rbm3, Rbpj, Rcan3, Reg3a, Rgn, Rida, Rimklb, Rassf4,
Rnf111, Rnf152, Rraga, S100a10, S100a9, S100b, Sc5d, Cd36, Scgb3a1, Sec24a, Slc10a2, Slc10a4, Slc16a12, Slc16a3, Slc17a2, Slc17a8, Slc18a2, Slc18a3, Slc22a3, Slc23a3, Slc25a13, Slc40a1, Slc46a2, Slc4a9, Slc6a2,
Slc6a3, Slc6a4, Smad9, Sncg, Snx6, Sostdc1, Spag4, Spsb2, Sptlc3, Steap4, Surf2, Suv39h2, Sv2c, Tacr3, Taf5, Tbc1d8b, Tcn2, Tecta, Teddm1a, Tespa1, Tff3, Tgfbr2, Tgif1, Tmigd1, Tonsl,
Tph2, Trim36, Trim7, Tshr, Tspan6, Ttc23l, Ttc9c, Ttf2, Tubgcp3, Tufm, Twist2, UGT1A4, Umod, Unc5cl, Ush2a, Usp39, Vat1, Vav1, Vav2, Vegfd, Vipr2, Yars1, Yipf2, Zbtb5, Zfp14,
ZNF384

Down-regulated or lower (300):
Dusp9, Mbtps2, Pknox2, Nqo1, Rmnd5b, Piwil1, Cyb561d1, Syt16, Fkbp5, Qsox2, Hrh3, Adra2b, Akap13, B3galt2, Ssh1, Zbtb24, Trim11, Cpa3, FCGR1A, C9ORF131, Lrriq1, Rnf167, Pcdhgc5, Hivep3, Mdfic,
Il22ra1, Isx, Ociad2, Prkch, Ulk3, Fjx1, Klf9, Cdk5r1, Axin2, Ust, Arpc2, Ppp1r17, Polq, Ifi204, Cbx6, Tbx10, Cnot3, Syt10, Kcnip2, Kctd16, Ndufb11, Alpk1, Ctdspl, Dok3, Dgkd,
Raver2, Egr3, Egr1, St8sia2, Lhx2, Parp1, Gdf6, Arhgap20, Ppp1r35, Pcdhga11, Nfe2, Mxd4, Ccdc57, Ror2, Izumo1r, Heatr1, Wbp11, Shank3, Rgs4, P3h3, Six3, Tfr2, Gabra4, Tctn2, Kdm6a,
Xrcc1, Unk, Fdxr, Rem2, Acap2, Calhm6, Galr3, Pmpca, KIAA0247, E2f5, Fzd3, Neurl4, Rnf121, Mark3, Rc3h1, Ccdc86, Limk1, Galnt14, Prkcg, Myh9, Ramp1, Mnt, Synpo, Foxg1, Kcnk18,
Klf5, Per1, Calb1, Syngap1, KIAA1211L, Tnik, Tnfrsf25, Elovl4, Rspo1, Spock1, Rtl3, Rap2b, Mphosph10, Ccdc28b, Tex28, C4ORF47, Slpi, Sidt1, Kcnj9, Ca11, Ints7, Trat1, Iyd, Dot1l, Dhx33,
Noc2l, Pcdh8, Bahcc1, Mixl1, Sertad2, Tada3, Mtmr12, Hivep2, Blvrb, Clec4a2, Sec24c, Npy, Reln, Tiam1, Kcnmb4, Eps8l1, Rasal2, Tnfaip2, Fubp3, Ppt1, Hmg20a, Mef2c, C16ORF95, Ivns1abp, Dio2,
Htatsf1, Slc37a1, Trps1, Map3k10, Lhx6, Arid5a, Cfap52, Bhlhe40, Txlnb, L3mbtl3, Dbx2, Cpped1, Ap4s1, Wnt10a, Gnl1, Fam81a, Celf2, Cysltr2, Rsph6a, Abhd12b, Phf5a, Polr3h, Zfp608, Bag4, Srrm4,
Rnf186, Pcdh20, Gba2, Lgals12, Pik3r1, Traip, Sf3b1, Il4ra, Phrf1, Ubxn6, Thrb, Gng10, Acap3, Ccdc122, Limd2, Fstl4, Jund, Ccng1, Tnxb, Spib, Cpsf7, Ets2, Crtc1, Camk1g, Icam5,
Cdk5, Plk5, Inf2, Ptpn3, Cnot8, Sfmbt1, Ccnc, Mtmr3, Hhipl1, Casp3, Trarg1, Gas7, Wwc2, Ankle2, Usp2, Irf5, Dusp6, Rp1l1, Mpig6b, C9ORF40, Klhl21, Fras1, Srsf7, Rapgefl1, Vps45,
Dlgap1, Rtn4rl1, Psmd8, Cdk13, Crtc2, Cib4, Rasal3, Itpa, Fam131a, Dytn, Tcof1, Lrrc2, Cry2, Tsnax, Foxl1, Yme1l1, Bmp4, Net1, Hlf, Gpr155, Ptpn2, Abl2, Gpr12, C8ORF46, Hes5,
Mier2, Slit3, Aqp2, Serpinc1, Ppp3ca, Nek11, Ddn, Srsf4, Pdlim5, Btbd10, Sfswap, Slk, Mef2a, Ciz1, Trp73, Anks1b, Eomes, Usp36, Slc25a14, Islr2, Sphk2, Dlg2, Senp3, Mmd, Nrtn,
Zmynd10, Zbed3, Bsx, Slc17a7, Sipa1l1, Usp28, Gabra5, Lima1, Chrm1, Uhrf2, Dzip1l, Plcb1, Adamts15, Myo9b, Grk5, Tjp1, Col4a3, Adcy4, Npy1r, Ksr1, Bcor, Prkce, Cck, LOC728763, Sec63
